Organism: Homo sapiens
Source: Enrichr library PanglaoDB Augmented 2021
Set type: marker genes of a cell type
Resource: https://panglaodb.se/

Genes (139):
ABCC8 ACTL6B ADCYAP1 ADGRA1 AFP ALCAM ARX ASIC2 ASTN1 ASXL3 C2orf72 CA10 CACNA1B CADPS CALY CBLN1 CCK CDH22 CDK5R2 CELF3 CELF4 CFC1 CHGA CHGB CLVS2
CNGA3 CPE CPLX2 CRYBA2 CSRNP3 CTNND2 DUSP26 ELAVL3 ELAVL4 ENPP2 FABP5 FFAR1 FFAR3 FFAR4 GAD2 GAL GAP43 GAST GCG GDAP1L1 GFRA3 GHRL GIP GLP1R GLP2R
GNAT3 GPR119 GRIA2 GRIA4 HAPLN4 HMGCLL1 HPCA IAPP INA INSL5 INSM1 ISL1 KCNB2 KCNC1 KCNIP1 KIF1A LHFPL4 LRRTM1 LY6H MAGEL2 MC4R MLN NCAN NEUROD1 NEUROG3
NFASC NKX2-2 NOL4 NPSR1 NPY NRXN1 NTS NUCB2 OLFM3 OPCML PAK5 PAX6 PCSK1 PCSK2 PHYHIPL PLPPR1 PTPRN PTPRT PYY RAB3C RFX6 RIMBP2 RIPPLY2 SCG2 SCG3
SCG5 SCGN SCN3A SCRT1 SCT SH3GL2 SLC17A6 SLC8A2 SNAP25 SNAP91 SOWAHA SST SSTR2 ST8SIA3 STMN2 SULT4A1 SYP SYT13 SYT4 TAC1 TAGLN3 TAS1R2 TAS1R3 TCEAL5 TMEM151B
TMEM179 TMEM196 TMEM229A TMEM59L TOX3 TRPA1 TTBK1 UNC13A UNC5D UNC79 USH1C VEGFA VSTM2A VWA5B2

Gene set: Enteroendocrine Cells
